Organism: Homo sapiens
Source: Gene Ontology annotations
Aspect: biological process
Further genes annotated only to more specific terms: 359
Evidence codes: IEA electronic annotation; ISS sequence or structural similarity

Genes annotated directly (2):
- HOXA11 (homeobox A11): involved in, ISS
- IL34 (interleukin 34): involved in, IEA

GO term: positive regulation of cell development
Any process that increases the rate, frequency or extent of the progression of the cell over time, from its formation to the mature structure. Cell development does not include the steps involved in committing a cell to a specific fate.
Identifier: GO:0010720
Parent terms: is a positive regulation of cell differentiation; is a regulation of cell development
Regulates: positively regulates cell development
Child terms with annotated genes: positive regulation of cell morphogenesis (35); positive regulation of skeletal muscle fiber development (7); positive regulation of neurogenesis (174); positive regulation of cardiac muscle fiber development (1); positive regulation of endothelial cell development (6); positive regulation of chondrocyte development (1); positive regulation of cell maturation (6); positive regulation of hemopoiesis (170); positive regulation of intestinal epithelial cell development (1); positive regulation of type B pancreatic cell development (3)
